# GOBP_LOW_DENSITY_LIPOPROTEIN_RECEPTOR_PARTICLE_METABOLIC_PROCESS

Organism: Homo sapiens
Source: MSigDB 2026.2.Hs, GO biological process

low-density lipoprotein receptor particle metabolic process

Members (7):
MYLIP, APOE, PCSK5, ANXA2, ABCA2, FURIN, PCSK9

Exact source: GO:0032799
